GO term: vasoconstriction
Species: Danio rerio
Database: Gene Ontology annotations
Description: A decrease in the diameter of blood vessels, especially arteries, due to constriction of smooth muscle cells that line the vessels, and usually causing an increase in blood pressure.
Identifier: GO:0042310
Synonyms: negative regulation of blood vessel size
Parent terms: is a blood vessel diameter maintenance
Child terms with annotated genes: vascular associated smooth muscle contraction (2)
Aspect: biological process
Evidence codes: IBA biological aspect of ancestor; IEA electronic annotation

Genes annotated directly (1):
- ednrab (endothelin receptor type Ab): involved in, IEA; IBA

Genes annotated directly: involved in, IEA (8):
- bdkrb2 (bradykinin receptor B2)
- ednrba (endothelin receptor type Ba)
- ednrbb (endothelin receptor type Bb)
- htr7a (5-hydroxytryptamine receptor 7a)
- htr7b (5-hydroxytryptamine (serotonin) receptor 7b)
- htr7c (5-hydroxytryptamine (serotonin) receptor 7c)
- htr7d
- si:dkey-63b1.1 (si:dkey-63b1.1)

Further genes annotated to more specific terms (2):
edn2, si:ch211-202p1.5
